Organism: Xenopus tropicalis
Source: Gene Ontology annotations
Aspect: biological process
Evidence codes: IBA biological aspect of ancestor

Genes annotated directly (1):
- aanat (aralkylamine N-acetyltransferase): involved in, IBA

Further genes annotated to more specific terms (8):
- cry1 (cryptochrome circadian regulator 1)
- cry2 (cryptochrome circadian regulator 2)
- cry4 (cryptochrome 4)
- LOC100144974
- per1 (period circadian regulator 1)
- per2 (period circadian regulator 2)
- per3 (period circadian regulator 3)
- XB5887600 (provisional ortholog of cryptochrome circadian regulator 1)

GO term: photoperiodism
Any process that results in a change in state or activity of an organism (in terms of movement, secretion, enzyme production, gene expression, etc.) as a result of detection of, or exposure to, a period of light or dark of a given length, measured relative to a particular duration known as the 'critical day length'. The critical day length varies between species.
Identifier: GO:0009648
Synonyms: response to day length; response to night length; response to photoperiod
Parent terms: is a response to light stimulus
Child terms with annotated genes: entrainment of circadian clock by photoperiod (8)
